Organism: Homo sapiens
Source: ChEA3 tissue library, fibroblast
Content: genes co-expressed with the factor in samples of this tissue

Co-expressed genes (300):
MIB1 ATM MED13 ZNF106 PANK3 HECTD1 SMCHD1 RANBP2 RLIM SP3 CRYBG3 UBE3A PPP4R2 TNPO1 TASOR2 DDX6 TAOK1 SACS SETX RELL1 PRKD3 ARFGEF2 NUFIP2 EIF4B SLF2
MTX3 ERCC6L2 LTN1 MTRNR2L4 RC3H2 RBM27 FBXW11 KLHL15 CEP192 UHMK1 NCKAP1 HIPK3 ZBTB18 GLCE ACAP2 APPBP2 MAN2A1 NUP58 PDS5A TAC3 YES1 OPA1 BACH1 BIRC6 SPAG9
SMAD4 BTAF1 BPNT2 ARL5B CSDE1 RIF1 SPRED1 NBAS CLTC SOCS4 TNKS2 TOP2B ZDBF2 IGFBPL1 TASOR LMAN1 SF3B1 ATP11B PIKFYVE CAB39 ZNF322 PPP1CC DESI2 HLTF AFF4
BRWD1 MYCL LMBRD2 APPL1 TRIP12 FEM1B DDX17 PRR14L PLLP TTC3 ZC3H11A ELK4 RAP2A ICE1 PIK3C2A XPO4 ASCC3 RB1CC1 MTRNR2L6 ZDHHC20 PRKDC CANX MIER3 TOMM70 ZBTB24
BLTP1 NUP155 LIFR ZBED6 TMEM64 NHS CAND1 WAPL DST MAP3K2 MYO1B SMG1P3 ARPP19 AGPS ALMS1 SCN7A OGA SCYL2 ARL5A TMED8 CDK14 CHD1 DIS3 JMY TM9SF3
PHF3 PJA2 ITCH UBA6 CSPG4P10 PLCG2 DIP2B CEP120 KIF5B ATR RLF GTF2A1 PBRM1 PGA5 USP24 ZNF451 IPO7 MCC INSYN2B USP9X DMXL1 HEATR1 NUCKS1 TOPBP1 ZFYVE9
PUS7L SLC2A13 FBXO28 CAPRIN1 TP53BP1 PCNX1 CCNT1 SPCS3 WDFY3 RALGAPA1 PSD3 PTPRG GTF3C4 AHCTF1 NNAT NSD1 UBR1 LRRC58 DYRK1A HCFC2 PURB TCF20 OGFRL1 LPGAT1 LNPEP
FRYL KCTD12 AGAP1 TRAPPC8 EPC2 ARFGEF1 SESN3 KLF12 CCDC88A FAM91A1 CDK17 CHSY1 HES6 SMC5 SMG1 AKAP11 DEK LRPPRC DPY19L1 ZNF841 ANKRD50 ATP13A3 XPOT XPO1 APAF1
STRN ATP2B1 ZNF460 ZNF24 HNRNPA1P45 ZFYVE16 VCPIP1 HAUS6 SLC18A3 TARBP1 CUL5 U2SURP RMND5A ERBIN CHD6 ANKRD17 HIPK1 PRKG1 SEC23A SLK ZNF644 REST SMIM13 NRIP1 FAM199X
MRPS30 SMARCA5 ZNF736 TBCEL ASH1L MTR STAG1 ARHGAP5 ZNF845 SMARCAD1 LARP4 CERS6 BTBD1 ZDHHC17 USO1 NR1D2 DNAJC13 PRKAA1 ZEB1 SMG1P1 MPHOSPH9 NBEAL1 FOXN2 G3BP2 CEP350
MTRNR2L1 CREBZF UBR3 UBXN7 ALG10B GNA13 ZYG11B NEUROG2 RP11-382A20.3 TPR WRN G3BP1 PPP4R3B C14orf180 MATR3 ARHGEF12 NCOA2 RBM12 HSPA13 CTDSPL2 PCM1 DSEL CHD8 BLTP3B DLAT
GABPA SRSF1 PTAR1 RAB8B RNF169 CTNNB1 VMA21 RALGAPB PHF20L1 SUZ12 UBR5 VIRMA FNDC3A USP25 POLR2B KCTD3 IPMK CPLANE1 LRBA TNKS SKP2 SPOPL CEP170 SLMAP RNMT

Transcription factor: SMAD5 (SMAD family member 5)
